DNA endonuclease activity
Caenorhabditis elegans, Gene Ontology annotations

Catalysis of the cleavage of ester linkages within deoxyribonucleic acid by creating internal breaks.

Identifier: GO:0004520
Synonyms: endodeoxyribonuclease activity
Parent terms: is a endonuclease activity; is a DNA nuclease activity
Child terms with annotated genes: single-stranded DNA endonuclease activity (3); DNA-(apurinic or apyrimidinic site) endonuclease activity (4); DNA endonuclease activity, producing 5'-phosphomonoesters (9); DNA endonuclease activity, producing 3'-phosphomonoesters (7); flap endonuclease activity (7); double-stranded DNA endonuclease activity (1)
Aspect: molecular function
Evidence codes: IBA biological aspect of ancestor; IDA direct assay; IEA electronic annotation

Genes annotated directly (5):
- crn-4 (3'-5' exonuclease crn-4): enables, IDA PMID:18981218
- mlh-1 (DNA mismatch repair protein S5 domain-containing protein): contributes to, IBA
- pms-2 (Mismatch repair endonuclease PMS2): contributes to, IBA
- lem-3 (Ankyrin repeat and LEM domain-containing protein 1 homolog): enables, IDA PMID:22383942; IBA
- cps-6 (Endonuclease G, mitochondrial): enables, IDA PMID:12446902; IDA PMID:12840007; IDA PMID:20382228; IDA PMID:22223640; 1 more

Genes annotated directly: enables, IEA (5):
crn-6, crn-7, mre-11, nuc-1, slx-1

Further genes annotated to more specific terms (14):
- apn-1 (Apurinic-apyrimidinic endonuclease)
- C27H6.9 (Mitochondrial genome maintenance exonuclease 1)
- crn-1 (Flap endonuclease 1)
- dcr-1 (Death-promoting deoxyribonuclease)
- dna-2 (DNA replication ATP-dependent helicase/nuclease DNA2)
- eme-1 (Crossover junction endonuclease MUS81;ERCC4 domain-containing protein)
- exo-1 (Exonuclease 1)
- exo-3 (DNA-(apurinic or apyrimidinic site) endonuclease;exodeoxyribonuclease III)
- fan-1 (Fanconi-associated nuclease;Fanconi-associated nuclease 1 homolog)
- gen-1 (GEN1 Holliday junction resolvase homolog)
- mus-81 (Crossover junction endonuclease MUS81)
- nth-1 (Endonuclease III homolog)
- xpf-1 (DNA repair endonuclease XPF)
- ZK1098.3 (uncharacterized protein)
